Organism: Homo sapiens
Source: miEAA, KEGG mature

microRNAs (1605):
hsa-miR-483-3p, hsa-miR-3123, hsa-miR-6779-3p, hsa-miR-383-5p, hsa-miR-6859-3p, hsa-miR-4698, hsa-miR-6731-5p, hsa-let-7f-2-3p, hsa-miR-300, hsa-miR-3151-3p, hsa-miR-1207-3p, hsa-miR-4659a-3p, hsa-miR-376c-3p, hsa-miR-5692b, hsa-miR-4487, hsa-miR-4717-3p, hsa-miR-371a-5p, hsa-miR-6879-5p, hsa-miR-548am-5p, hsa-miR-4443, hsa-miR-345-3p, hsa-miR-6787-5p, hsa-miR-1298-5p, hsa-miR-3662, hsa-miR-944,
hsa-miR-6803-5p, hsa-miR-6754-5p, hsa-miR-3150a-3p, hsa-miR-6874-5p, hsa-miR-501-3p, hsa-miR-1913, hsa-miR-6752-5p, hsa-miR-208a-3p, hsa-miR-129-2-3p, hsa-miR-6789-5p, hsa-miR-96-3p, hsa-miR-3153, hsa-miR-193a-3p, hsa-miR-4488, hsa-miR-4795-5p, hsa-miR-223-5p, hsa-miR-548au-5p, hsa-miR-6131, hsa-miR-3926, hsa-miR-586, hsa-miR-196b-5p, hsa-miR-4658, hsa-miR-16-2-3p, hsa-miR-4687-5p, hsa-miR-6822-5p,
hsa-miR-5010-5p, hsa-miR-1180-5p, hsa-miR-4761-3p, hsa-miR-153-3p, hsa-miR-6750-5p, hsa-miR-6860, hsa-miR-378d, hsa-miR-4700-5p, hsa-miR-122b-5p, hsa-miR-1911-3p, hsa-miR-4458, hsa-miR-1273h-3p, hsa-miR-6872-3p, hsa-miR-466, hsa-miR-6880-5p, hsa-miR-320c, hsa-miR-4770, hsa-miR-4517, hsa-miR-576-5p, hsa-miR-6887-5p, hsa-miR-574-3p, hsa-miR-4645-5p, hsa-miR-5787, hsa-miR-340-3p, hsa-miR-548v,
hsa-miR-6868-3p, hsa-miR-147a, hsa-miR-4801, hsa-miR-29a-3p, hsa-miR-4279, hsa-miR-520d-5p, hsa-miR-4325, hsa-miR-301a-5p, hsa-miR-495-3p, hsa-miR-4260, hsa-miR-3133, hsa-miR-3977, hsa-miR-6791-3p, hsa-miR-6885-3p, hsa-miR-761, hsa-miR-526b-3p, hsa-miR-6835-5p, hsa-miR-7974, hsa-miR-34b-5p, hsa-miR-7704, hsa-miR-203a-3p, hsa-miR-103b, hsa-miR-337-5p, hsa-miR-378h, hsa-miR-371b-5p,
hsa-miR-1224-3p, hsa-miR-7154-5p, hsa-miR-4511, hsa-miR-1539, hsa-miR-378e, hsa-miR-1205, hsa-miR-5683, hsa-miR-6810-5p, hsa-miR-1236-5p, hsa-let-7d-5p, hsa-miR-133b, hsa-miR-296-3p, hsa-miR-4643, hsa-miR-10b-5p, hsa-miR-4763-5p, hsa-miR-1587, hsa-miR-548b-5p, hsa-miR-603, hsa-miR-8055, hsa-miR-4793-5p, hsa-miR-6757-5p, hsa-miR-4786-5p, hsa-miR-575, hsa-miR-362-5p, hsa-miR-6507-3p,
hsa-miR-6737-5p, hsa-miR-590-3p, hsa-miR-509-5p, hsa-miR-1273h-5p, hsa-miR-192-3p, hsa-miR-6503-5p, hsa-miR-6512-5p, hsa-miR-4438, hsa-miR-130b-3p, hsa-miR-548a-3p, hsa-miR-30a-3p, hsa-miR-4736, hsa-miR-6814-5p, hsa-miR-6516-5p, hsa-miR-335-3p, hsa-miR-1468-3p, hsa-miR-302d-5p, hsa-miR-548as-5p, hsa-miR-4436b-3p, hsa-miR-6726-3p, hsa-miR-301b-3p, hsa-miR-128-3p, hsa-miR-378g, hsa-miR-346, hsa-miR-4697-5p,
hsa-miR-3606-3p, hsa-miR-7162-5p, hsa-miR-605-3p, hsa-miR-211-3p, hsa-miR-125b-1-3p, hsa-miR-6516-3p, hsa-miR-5196-3p, hsa-miR-26a-5p, hsa-miR-6130, hsa-miR-4326, hsa-miR-25-5p, hsa-miR-6852-5p, hsa-miR-6736-5p, hsa-miR-514a-5p, hsa-miR-4426, hsa-miR-642b-5p, hsa-miR-7843-5p, hsa-miR-186-3p, hsa-miR-4311, hsa-miR-5011-5p, hsa-miR-2115-5p, hsa-miR-193b-5p, hsa-miR-3919, hsa-miR-6499-5p, hsa-miR-127-5p,
hsa-miR-195-5p, hsa-miR-3925-5p, hsa-miR-3194-3p, hsa-miR-379-5p, hsa-miR-219b-5p, hsa-miR-6783-3p, hsa-miR-204-3p, hsa-miR-23a-3p, hsa-miR-5002-5p, hsa-miR-6133, hsa-miR-6791-5p, hsa-miR-506-5p, hsa-miR-922, hsa-miR-129-5p, hsa-miR-1288-5p, hsa-miR-4672, hsa-miR-30e-5p, hsa-miR-1-5p, hsa-miR-4537, hsa-miR-219a-1-3p, hsa-miR-3934-5p, hsa-miR-25-3p, hsa-miR-196a-5p, hsa-miR-3665, hsa-miR-7161-5p,
hsa-miR-492, hsa-miR-5682, hsa-miR-223-3p, hsa-miR-5585-3p, hsa-miR-548d-5p, hsa-miR-487b-3p, hsa-miR-3689a-3p, hsa-miR-5195-3p, hsa-miR-5586-3p, hsa-let-7a-3p, hsa-miR-1343-5p, hsa-miR-302c-3p, hsa-miR-6077, hsa-miR-550a-3p, hsa-miR-297, hsa-miR-5588-5p, hsa-miR-4310, hsa-miR-2355-5p, hsa-miR-424-5p, hsa-miR-3619-5p, hsa-miR-6765-3p, hsa-miR-640, hsa-miR-3140-3p, hsa-miR-873-5p, hsa-miR-589-3p,
hsa-let-7c-5p, hsa-miR-133a-3p, hsa-miR-6849-3p, hsa-miR-6770-3p, hsa-miR-4769-5p, hsa-miR-24-3p, hsa-miR-4433b-3p, hsa-miR-548av-5p, hsa-miR-4478, hsa-miR-6727-3p, hsa-miR-6758-5p, hsa-miR-4797-5p, hsa-miR-361-5p, hsa-miR-122-3p, hsa-miR-374b-3p, hsa-miR-504-5p, hsa-miR-513c-3p, hsa-miR-488-5p, hsa-miR-6801-3p, hsa-miR-6088, hsa-miR-184, hsa-miR-1237-5p, hsa-miR-1972, hsa-miR-655-3p, hsa-miR-4766-5p,
hsa-miR-664b-5p, hsa-miR-1287-3p, hsa-miR-4675, hsa-miR-548h-3p, hsa-miR-105-5p, hsa-miR-759, hsa-miR-4650-3p, hsa-miR-6818-5p, hsa-miR-4757-5p, hsa-miR-4725-3p, hsa-miR-28-5p, hsa-miR-3678-5p, hsa-miR-937-5p, hsa-miR-6758-3p, hsa-miR-6851-5p, hsa-miR-4324, hsa-miR-584-5p, hsa-miR-433-5p, hsa-miR-30a-5p, hsa-miR-6134, hsa-miR-5197-5p, hsa-miR-373-3p, hsa-miR-889-5p, hsa-miR-7847-3p, hsa-miR-4275,
hsa-miR-5680, hsa-miR-6744-5p, hsa-miR-525-5p, hsa-miR-34a-5p, hsa-miR-1226-5p, hsa-miR-1303, hsa-miR-629-3p, hsa-miR-491-5p, hsa-miR-371a-3p, hsa-miR-6736-3p, hsa-miR-31-5p, hsa-miR-542-5p, hsa-miR-548x-5p, hsa-miR-1271-5p, hsa-miR-3614-3p, hsa-miR-6869-5p, hsa-miR-152-3p, hsa-miR-548g-5p, hsa-miR-196b-3p, hsa-miR-378f, hsa-miR-3196, hsa-miR-4534, hsa-miR-367-5p, hsa-miR-203b-3p, hsa-miR-4789-3p,
hsa-miR-217-5p, hsa-miR-34c-5p, hsa-miR-93-3p, hsa-miR-6749-3p, hsa-miR-519c-3p, hsa-miR-708-3p, hsa-miR-6829-5p, hsa-miR-2861, hsa-miR-218-5p, hsa-miR-371b-3p, hsa-miR-1-3p, hsa-miR-500a-5p, hsa-miR-4505, hsa-miR-545-3p, hsa-miR-7157-5p, hsa-miR-125b-5p, hsa-miR-4704-3p, hsa-miR-624-5p, hsa-miR-4761-5p, hsa-miR-3674, hsa-miR-548aj-3p, hsa-miR-30c-2-3p, hsa-miR-892c-5p, hsa-miR-6878-5p, hsa-miR-448,
hsa-miR-6735-5p, hsa-miR-6726-5p, hsa-miR-1296-5p, hsa-miR-892b, hsa-miR-520c-3p, hsa-miR-4703-3p, hsa-miR-6753-5p, hsa-miR-573, hsa-miR-3126-5p, hsa-miR-6859-5p, hsa-miR-548e-5p, hsa-miR-145-5p, hsa-miR-8054, hsa-miR-8082, hsa-miR-658, hsa-miR-4524b-3p, hsa-miR-548ae-5p, hsa-miR-505-3p, hsa-miR-548z, hsa-miR-4690-3p, hsa-miR-6827-5p, hsa-miR-3928-3p, hsa-miR-199b-5p, hsa-miR-6838-5p, hsa-miR-3692-5p,
hsa-miR-4307, hsa-miR-3529-3p, hsa-miR-4430, hsa-miR-4659b-3p, hsa-miR-4315, hsa-miR-6790-3p, hsa-miR-4799-3p, hsa-miR-2276-3p, hsa-miR-16-5p, hsa-miR-516b-3p, hsa-let-7a-5p, hsa-miR-4684-5p, hsa-miR-8064, hsa-miR-3127-5p, hsa-miR-548ah-3p, hsa-let-7f-5p, hsa-miR-6881-5p, hsa-miR-580-3p, hsa-miR-4482-5p, hsa-miR-26b-5p, hsa-miR-4681, hsa-miR-6716-5p, hsa-miR-499b-3p, hsa-miR-421, hsa-miR-514b-5p,
hsa-miR-1255a, hsa-miR-1304-5p, hsa-miR-942-5p, hsa-miR-920, hsa-miR-4695-5p, hsa-miR-6512-3p, hsa-miR-4300, hsa-miR-4254, hsa-miR-552-5p, hsa-miR-146a-5p, hsa-miR-4506, hsa-miR-548m, hsa-miR-7151-5p, hsa-miR-4665-5p, hsa-miR-8085, hsa-miR-135b-5p, hsa-miR-191-5p, hsa-miR-3160-3p, hsa-miR-4465, hsa-miR-6792-3p, hsa-miR-6882-3p, hsa-miR-1200, hsa-miR-6732-3p, hsa-miR-4774-5p, hsa-miR-198,
hsa-miR-654-5p, hsa-miR-6847-3p, hsa-miR-330-3p, hsa-miR-548ba, hsa-miR-6819-3p, hsa-miR-548x-3p, hsa-miR-188-5p, hsa-miR-4691-3p, hsa-miR-208b-3p, hsa-miR-429, hsa-miR-10a-3p, hsa-miR-4282, hsa-miR-320b, hsa-miR-3074-3p, hsa-miR-136-5p, hsa-miR-645, hsa-miR-571, hsa-miR-377-5p, hsa-miR-548ac, hsa-miR-373-5p, hsa-miR-1915-3p, hsa-miR-3927-5p, hsa-miR-6888-3p, hsa-miR-8063, hsa-miR-569,
hsa-miR-10a-5p, hsa-miR-381-3p, hsa-miR-335-5p, hsa-miR-3185, hsa-miR-30c-5p, hsa-miR-3155b, hsa-miR-4728-5p, hsa-miR-216b-3p, hsa-miR-194-5p, hsa-miR-3191-5p, hsa-miR-523-5p, hsa-miR-3170, hsa-miR-4464, hsa-miR-4762-5p, hsa-miR-6842-3p, hsa-miR-6742-3p, hsa-miR-1252-5p, hsa-miR-2113, hsa-miR-6738-5p, hsa-miR-139-5p, hsa-miR-5702, hsa-miR-581, hsa-miR-541-5p, hsa-miR-891b, hsa-miR-302a-5p,
hsa-miR-6502-3p, hsa-miR-193b-3p, hsa-miR-27a-3p, hsa-miR-5581-3p, hsa-miR-3685, hsa-miR-4693-3p, hsa-miR-1285-3p, hsa-miR-6720-5p, hsa-miR-548f-5p, hsa-miR-3184-5p, hsa-miR-520h, hsa-miR-365b-3p, hsa-miR-4725-5p, hsa-miR-374b-5p, hsa-miR-1197, hsa-miR-744-5p, hsa-miR-6891-3p, hsa-miR-6783-5p, hsa-miR-5688, hsa-miR-548a-5p, hsa-miR-15a-5p, hsa-miR-518c-5p, hsa-miR-20a-5p, hsa-miR-4731-3p, hsa-miR-130b-5p,
hsa-miR-744-3p, hsa-miR-4328, hsa-miR-6862-5p, hsa-miR-29b-1-5p, hsa-miR-548s, hsa-miR-93-5p, hsa-miR-501-5p, hsa-miR-188-3p, hsa-miR-642a-5p, hsa-miR-630, hsa-miR-548n, hsa-miR-4677-3p, hsa-miR-378b, hsa-miR-6840-3p, hsa-miR-3927-3p, hsa-miR-582-5p, hsa-miR-151b, hsa-miR-4677-5p, hsa-miR-221-5p, hsa-miR-548aj-5p, hsa-miR-3924, hsa-miR-1208, hsa-miR-526b-5p, hsa-miR-6749-5p, hsa-miR-548ap-5p,
hsa-miR-1909-3p, hsa-miR-559, hsa-miR-6895-3p, hsa-miR-6870-5p, hsa-miR-4500, hsa-miR-5692c, hsa-miR-99b-3p, hsa-miR-6090, hsa-miR-149-5p, hsa-miR-4646-3p, hsa-miR-4633-3p, hsa-miR-2355-3p, hsa-miR-564, hsa-miR-302d-3p, hsa-miR-6739-5p, hsa-miR-5000-3p, hsa-miR-135a-3p, hsa-miR-7855-5p, hsa-miR-33a-5p, hsa-miR-3912-5p, hsa-miR-10b-3p, hsa-miR-203a-5p, hsa-miR-625-3p, hsa-miR-6811-3p, hsa-miR-331-3p,
hsa-miR-365a-3p, hsa-miR-3148, hsa-miR-2682-5p, hsa-miR-6751-5p, hsa-miR-4720-3p, hsa-miR-6799-5p, hsa-miR-4691-5p, hsa-miR-124-3p, hsa-miR-3692-3p, hsa-miR-138-5p, hsa-miR-6893-5p, hsa-miR-5685, hsa-miR-4701-5p, hsa-miR-6894-5p, hsa-miR-1260b, hsa-miR-4316, hsa-miR-6848-3p, hsa-miR-4638-3p, hsa-miR-143-5p, hsa-miR-19b-1-5p, hsa-miR-5589-5p, hsa-miR-1261, hsa-miR-3150b-3p, hsa-miR-4533, hsa-miR-888-5p,
hsa-miR-30b-3p, hsa-miR-642b-3p, hsa-miR-3664-3p, hsa-miR-509-3-5p, hsa-miR-4514, hsa-miR-423-3p, hsa-miR-1182, hsa-miR-939-5p, hsa-miR-6826-3p, hsa-miR-6715a-3p, hsa-miR-6763-5p, hsa-miR-3934-3p, hsa-miR-5197-3p, hsa-miR-5590-3p, hsa-miR-548w, hsa-miR-6499-3p, hsa-miR-6828-3p, hsa-miR-548i, hsa-miR-4647, hsa-miR-92a-2-5p, hsa-miR-520c-5p, hsa-miR-548ai, hsa-miR-4649-3p, hsa-miR-3187-5p, hsa-miR-4722-5p,
hsa-miR-4723-5p, hsa-miR-185-3p, hsa-miR-5193, hsa-miR-3609, hsa-miR-92b-3p, hsa-miR-889-3p, hsa-miR-6085, hsa-miR-890, hsa-miR-302e, hsa-miR-760, hsa-miR-4790-5p, hsa-miR-3937, hsa-miR-3910, hsa-miR-6129, hsa-miR-9-3p, hsa-miR-6832-3p, hsa-miR-4775, hsa-miR-876-3p, hsa-miR-519a-5p, hsa-miR-4755-5p, hsa-miR-4723-3p, hsa-miR-6740-5p, hsa-miR-1307-3p, hsa-miR-6861-3p, hsa-miR-32-5p,
hsa-miR-423-5p, hsa-miR-142-3p, hsa-miR-1297, hsa-miR-7853-5p, hsa-miR-5703, hsa-miR-7977, hsa-miR-4741, hsa-miR-3678-3p, hsa-miR-18a-3p, hsa-miR-450a-2-3p, hsa-miR-493-5p, hsa-miR-6764-3p, hsa-miR-6788-5p, hsa-miR-885-5p, hsa-miR-519a-3p, hsa-let-7e-5p, hsa-miR-320a-3p, hsa-miR-454-5p, hsa-miR-5007-5p, hsa-miR-6866-3p, hsa-miR-1294, hsa-miR-548y, hsa-miR-1245b-3p, hsa-miR-520b-3p, hsa-miR-374a-5p,
hsa-miR-1343-3p, hsa-miR-4768-5p, hsa-let-7b-3p, hsa-miR-216a-3p, hsa-miR-6853-5p, hsa-miR-3124-3p, hsa-miR-3667-5p, hsa-miR-570-3p, hsa-miR-519c-5p, hsa-miR-1908-5p, hsa-miR-7155-5p, hsa-miR-99b-5p, hsa-miR-635, hsa-miR-4660, hsa-miR-4427, hsa-miR-520d-3p, hsa-miR-518a-5p, hsa-miR-4510, hsa-miR-4498, hsa-miR-206, hsa-miR-101-3p, hsa-miR-4528, hsa-miR-146b-5p, hsa-miR-625-5p, hsa-miR-888-3p,
hsa-miR-654-3p, hsa-miR-4490, hsa-miR-22-3p, hsa-miR-6833-3p, hsa-miR-6774-5p, hsa-miR-132-3p, hsa-miR-519b-5p, hsa-miR-4680-3p, hsa-miR-4747-5p, hsa-miR-6834-5p, hsa-miR-4778-5p, hsa-miR-4314, hsa-miR-6856-5p, hsa-miR-6071, hsa-miR-19b-2-5p, hsa-miR-1229-3p, hsa-miR-181b-2-3p, hsa-miR-6777-5p, hsa-miR-3065-5p, hsa-miR-3689b-3p, hsa-miR-199b-3p, hsa-miR-4291, hsa-miR-141-3p, hsa-miR-302b-5p, hsa-miR-4689,
hsa-miR-5194, hsa-miR-4753-3p, hsa-miR-28-3p, hsa-miR-4676-3p, hsa-miR-4662b, hsa-miR-5572, hsa-miR-342-5p, hsa-miR-6803-3p, hsa-miR-649, hsa-miR-1251-3p, hsa-miR-7106-5p, hsa-miR-6873-3p, hsa-miR-6816-5p, hsa-miR-4257, hsa-miR-5582-5p, hsa-miR-6829-3p, hsa-miR-504-3p, hsa-miR-6074, hsa-miR-133a-5p, hsa-miR-34a-3p, hsa-miR-195-3p, hsa-miR-425-3p, hsa-miR-3163, hsa-miR-27b-3p, hsa-miR-6855-5p,
hsa-miR-612, hsa-miR-3688-3p, hsa-miR-5006-3p, hsa-miR-181a-5p, hsa-miR-6885-5p, hsa-miR-3178, hsa-miR-580-5p, hsa-miR-197-3p, hsa-miR-648, hsa-miR-6128, hsa-miR-548j-5p, hsa-miR-361-3p, hsa-miR-3621, hsa-miR-4471, hsa-miR-4504, hsa-miR-496, hsa-miR-193a-5p, hsa-miR-6804-3p, hsa-miR-4429, hsa-miR-219a-2-3p, hsa-miR-7-5p, hsa-miR-1321, hsa-miR-6744-3p, hsa-miR-30e-3p, hsa-miR-4680-5p,
hsa-miR-6886-3p, hsa-miR-548c-5p, hsa-miR-106b-5p, hsa-miR-4524a-5p, hsa-miR-8065, hsa-miR-4708-5p, hsa-miR-1185-1-3p, hsa-miR-3179, hsa-miR-6717-5p, hsa-miR-454-3p, hsa-miR-4790-3p, hsa-miR-378c, hsa-miR-3622a-3p, hsa-miR-3617-5p, hsa-miR-500a-3p, hsa-miR-6858-5p, hsa-miR-3180, hsa-miR-3915, hsa-miR-548am-3p, hsa-miR-6845-5p, hsa-miR-3663-3p, hsa-miR-636, hsa-miR-3190-5p, hsa-miR-550b-2-5p, hsa-miR-6768-5p,
hsa-miR-3134, hsa-miR-597-5p, hsa-miR-548t-5p, hsa-miR-6741-3p, hsa-miR-4713-5p, hsa-miR-6759-5p, hsa-miR-6790-5p, hsa-miR-372-5p, hsa-miR-4668-3p, hsa-miR-3659, hsa-miR-369-3p, hsa-miR-4802-3p, hsa-miR-26b-3p, hsa-miR-6858-3p, hsa-miR-651-3p, hsa-miR-6844, hsa-miR-3147, hsa-miR-98-3p, hsa-miR-3169, hsa-miR-4731-5p, hsa-miR-451a, hsa-miR-7114-5p, hsa-miR-6827-3p, hsa-miR-5571-5p, hsa-miR-518e-5p,
hsa-miR-6876-5p, hsa-miR-515-5p, hsa-miR-6718-5p, hsa-miR-6884-5p, hsa-miR-1255b-5p, hsa-miR-6777-3p, hsa-miR-6857-5p, hsa-miR-3152-3p, hsa-miR-483-5p, hsa-miR-29a-5p, hsa-miR-5088-3p, hsa-miR-5191, hsa-miR-2276-5p, hsa-miR-548aq-3p, hsa-miR-3193, hsa-miR-6728-3p, hsa-miR-1914-3p, hsa-miR-6771-5p, hsa-miR-6796-5p, hsa-miR-4742-3p, hsa-miR-382-3p, hsa-miR-497-5p, hsa-miR-520a-3p, hsa-miR-592, hsa-miR-5000-5p,
hsa-miR-4666b, hsa-miR-4783-5p, hsa-miR-323b-5p, hsa-miR-887-5p, hsa-miR-520f-5p, hsa-miR-4664-5p, hsa-miR-4297, hsa-miR-5701, hsa-miR-548ah-5p, hsa-miR-633, hsa-miR-7160-5p, hsa-miR-126-3p, hsa-miR-664a-3p, hsa-miR-6813-5p, hsa-miR-4271, hsa-miR-4756-5p, hsa-miR-4685-3p, hsa-miR-8074, hsa-miR-7-1-3p, hsa-miR-6843-3p, hsa-miR-3680-3p, hsa-miR-548ab, hsa-miR-5696, hsa-miR-329-5p, hsa-miR-8059,
hsa-miR-7159-5p, hsa-miR-548au-3p, hsa-miR-222-3p, hsa-miR-4722-3p, hsa-miR-6124, hsa-miR-875-5p, hsa-miR-30d-5p, hsa-miR-3666, hsa-miR-449b-5p, hsa-miR-660-3p, hsa-miR-6789-3p, hsa-miR-4433b-5p, hsa-miR-3616-3p, hsa-miR-6881-3p, hsa-miR-1178-3p, hsa-miR-764, hsa-miR-3622b-3p, hsa-miR-877-5p, hsa-miR-670-3p, hsa-miR-8089, hsa-miR-892c-3p, hsa-miR-5584-5p, hsa-miR-103a-3p, hsa-miR-6883-5p, hsa-miR-138-1-3p,
hsa-miR-2110, hsa-miR-4287, hsa-miR-595, hsa-miR-3158-5p, hsa-miR-527, hsa-miR-125a-3p, hsa-miR-6779-5p, hsa-miR-6892-3p, hsa-miR-2467-5p, hsa-miR-1825, hsa-miR-6780a-5p, hsa-miR-4457, hsa-miR-6845-3p, hsa-miR-5001-5p, hsa-miR-7109-3p, hsa-miR-187-5p, hsa-miR-3187-3p, hsa-miR-6502-5p, hsa-miR-7152-3p, hsa-miR-548d-3p, hsa-miR-668-3p, hsa-miR-1253, hsa-miR-510-3p, hsa-miR-6753-3p, hsa-miR-383-3p,
hsa-miR-765, hsa-miR-543, hsa-miR-3139, hsa-miR-4280, hsa-miR-222-5p, hsa-miR-4508, hsa-miR-6875-5p, hsa-miR-4768-3p, hsa-miR-3929, hsa-miR-4320, hsa-miR-3156-3p, hsa-miR-1233-3p, hsa-miR-6083, hsa-miR-548aw, hsa-miR-6893-3p, hsa-miR-5196-5p, hsa-miR-4516, hsa-miR-4778-3p, hsa-miR-762, hsa-miR-550a-3-5p, hsa-miR-924, hsa-miR-518f-5p, hsa-miR-8053, hsa-miR-3619-3p, hsa-miR-1249-3p,
hsa-miR-5591-3p, hsa-miR-6795-5p, hsa-miR-515-3p, hsa-miR-498-5p, hsa-miR-205-5p, hsa-miR-548b-3p, hsa-miR-7849-3p, hsa-miR-647, hsa-miR-4531, hsa-miR-4781-3p, hsa-miR-7843-3p, hsa-miR-30b-5p, hsa-miR-4776-3p, hsa-miR-345-5p, hsa-miR-134-5p, hsa-miR-526a-5p, hsa-miR-215-5p, hsa-miR-2277-3p, hsa-miR-6804-5p, hsa-miR-7158-3p, hsa-miR-6821-3p, hsa-miR-4674, hsa-miR-100-5p, hsa-miR-190a-3p, hsa-miR-6768-3p,
hsa-miR-140-3p, hsa-miR-873-3p, hsa-miR-4447, hsa-miR-4742-5p, hsa-miR-4781-5p, hsa-miR-6747-3p, hsa-miR-513a-3p, hsa-miR-3120-3p, hsa-miR-938, hsa-miR-7-2-3p, hsa-miR-548an, hsa-miR-5582-3p, hsa-miR-548ae-3p, hsa-miR-8073, hsa-miR-4446-5p, hsa-miR-148a-3p, hsa-miR-203b-5p, hsa-miR-6089, hsa-miR-3065-3p, hsa-miR-4733-5p, hsa-miR-4651, hsa-miR-219b-3p, hsa-miR-6165, hsa-miR-4476, hsa-miR-19a-3p,
hsa-miR-374a-3p, hsa-miR-7973, hsa-miR-1276, hsa-miR-320d, hsa-miR-4640-5p, hsa-miR-452-5p, hsa-miR-224-3p, hsa-miR-6733-5p, hsa-miR-2116-5p, hsa-miR-6510-5p, hsa-miR-520f-3p, hsa-miR-5591-5p, hsa-miR-671-5p, hsa-miR-6730-3p, hsa-miR-4276, hsa-miR-5690, hsa-miR-377-3p, hsa-miR-4290, hsa-miR-19b-3p, hsa-miR-4632-5p, hsa-miR-552-3p, hsa-miR-149-3p, hsa-miR-497-3p, hsa-miR-6805-5p, hsa-miR-4720-5p,
hsa-miR-548bb-3p, hsa-miR-6890-5p, hsa-miR-1909-5p, hsa-miR-4317, hsa-miR-7845-5p, hsa-miR-7110-3p, hsa-miR-323b-3p, hsa-miR-98-5p, hsa-miR-1237-3p, hsa-miR-512-5p, hsa-miR-6786-5p, hsa-miR-4793-3p, hsa-miR-6715b-3p, hsa-miR-4451, hsa-miR-1912-3p, hsa-miR-151a-5p, hsa-miR-1268a, hsa-miR-4668-5p, hsa-miR-342-3p, hsa-miR-6812-5p, hsa-miR-9-5p, hsa-miR-4639-3p, hsa-miR-5681a, hsa-miR-126-5p, hsa-miR-548h-5p,
hsa-miR-363-3p, hsa-miR-520g-5p, hsa-miR-542-3p, hsa-miR-4299, hsa-miR-548k, hsa-miR-558, hsa-miR-451b, hsa-miR-519e-5p, hsa-miR-1257, hsa-miR-455-3p, hsa-miR-4525, hsa-miR-302f, hsa-miR-6513-3p, hsa-miR-548o-5p, hsa-miR-520e-3p, hsa-miR-3976, hsa-miR-6743-5p, hsa-miR-6780a-3p, hsa-miR-519e-3p, hsa-miR-4773, hsa-miR-3691-3p, hsa-miR-4719, hsa-miR-585-5p, hsa-miR-6864-3p, hsa-miR-6828-5p,
hsa-miR-6890-3p, hsa-miR-513c-5p, hsa-miR-106b-3p, hsa-miR-4717-5p, hsa-miR-4999-5p, hsa-miR-135b-3p, hsa-miR-4706, hsa-miR-3936, hsa-miR-3188, hsa-miR-4735-5p, hsa-miR-4682, hsa-miR-3921, hsa-miR-656-3p, hsa-miR-6875-3p, hsa-miR-3663-5p, hsa-miR-548c-3p, hsa-miR-143-3p, hsa-miR-6787-3p, hsa-miR-323a-3p, hsa-miR-6778-3p, hsa-miR-7846-3p, hsa-miR-4715-5p, hsa-miR-4286, hsa-let-7i-5p, hsa-miR-6127,
hsa-miR-1268b, hsa-miR-146a-3p, hsa-miR-3155a, hsa-miR-939-3p, hsa-miR-6508-3p, hsa-miR-6721-5p, hsa-miR-588, hsa-miR-4468, hsa-miR-449c-5p, hsa-miR-8084, hsa-miR-1537-5p, hsa-miR-4667-5p, hsa-miR-4289, hsa-miR-4424, hsa-miR-9500, hsa-miR-3180-5p, hsa-miR-185-5p, hsa-miR-1225-3p, hsa-miR-4267, hsa-miR-6511a-5p, hsa-miR-3613-3p, hsa-miR-6786-3p, hsa-miR-593-3p, hsa-miR-125a-5p, hsa-miR-3916,
hsa-miR-6762-5p, hsa-miR-4646-5p, hsa-miR-370-3p, hsa-miR-6818-3p, hsa-miR-4642, hsa-miR-329-3p, hsa-miR-1185-2-3p, hsa-miR-15b-5p, hsa-miR-1248, hsa-miR-376a-3p, hsa-miR-4635, hsa-miR-122-5p, hsa-miR-2467-3p, hsa-miR-5001-3p, hsa-miR-216b-5p, hsa-let-7f-1-3p, hsa-miR-4524a-3p, hsa-miR-6801-5p, hsa-miR-7162-3p, hsa-miR-135a-5p, hsa-miR-4784, hsa-miR-6798-5p, hsa-miR-224-5p, hsa-miR-409-3p, hsa-miR-6888-5p,
hsa-miR-3614-5p, hsa-miR-6504-3p, hsa-miR-5187-3p, hsa-miR-4726-3p, hsa-miR-484, hsa-miR-23b-3p, hsa-miR-302c-5p, hsa-miR-3157-5p, hsa-miR-376b-3p, hsa-miR-299-5p, hsa-miR-155-5p, hsa-miR-4524b-5p, hsa-miR-6501-3p, hsa-miR-5692a, hsa-miR-6773-3p, hsa-miR-1275, hsa-miR-33b-3p, hsa-miR-2117, hsa-miR-3161, hsa-miR-4729, hsa-miR-2116-3p, hsa-miR-4454, hsa-miR-1246, hsa-miR-663a, hsa-miR-33a-3p,
hsa-miR-6819-5p, hsa-miR-3681-3p, hsa-miR-4700-3p, hsa-miR-205-3p, hsa-miR-4255, hsa-miR-4433a-3p, hsa-miR-6081, hsa-miR-4277, hsa-miR-1202, hsa-miR-92a-3p, hsa-miR-516a-3p, hsa-miR-17-3p, hsa-miR-499a-3p, hsa-miR-4772-3p, hsa-miR-487a-3p, hsa-miR-4686, hsa-miR-518d-5p, hsa-miR-378i, hsa-miR-214-3p, hsa-miR-4441, hsa-miR-6846-3p, hsa-miR-450b-5p, hsa-miR-6831-5p, hsa-miR-194-3p, hsa-miR-218-1-3p,
hsa-miR-3975, hsa-miR-6867-3p, hsa-miR-513a-5p, hsa-miR-216a-5p, hsa-miR-6086, hsa-miR-3650, hsa-miR-877-3p, hsa-miR-642a-3p, hsa-miR-4418, hsa-miR-211-5p, hsa-miR-1304-3p, hsa-miR-605-5p, hsa-miR-107, hsa-miR-502-3p, hsa-miR-3682-5p, hsa-miR-767-3p, hsa-miR-4322, hsa-miR-6809-3p, hsa-miR-619-3p, hsa-miR-3690, hsa-miR-548ar-3p, hsa-miR-6847-5p, hsa-miR-548ak, hsa-miR-4467, hsa-miR-4732-5p,
hsa-miR-3908, hsa-miR-1249-5p, hsa-miR-3652, hsa-miR-449b-3p, hsa-miR-182-3p, hsa-miR-411-5p, hsa-miR-6873-5p, hsa-miR-1193, hsa-miR-4432, hsa-miR-655-5p, hsa-miR-3667-3p, hsa-miR-608, hsa-miR-532-3p, hsa-miR-4743-3p, hsa-miR-6870-3p, hsa-miR-29b-3p, hsa-miR-378a-3p, hsa-miR-1281, hsa-miR-585-3p, hsa-miR-3649, hsa-miR-3157-3p, hsa-miR-1470, hsa-miR-6825-5p, hsa-miR-548u, hsa-miR-324-5p,
hsa-miR-6815-5p, hsa-miR-455-5p, hsa-miR-4477a, hsa-miR-3686, hsa-miR-1306-5p, hsa-miR-650, hsa-miR-4295, hsa-miR-4284, hsa-miR-557, hsa-miR-500b-5p, hsa-let-7c-3p, hsa-miR-374c-5p, hsa-miR-302a-3p, hsa-miR-4486, hsa-miR-613, hsa-miR-5697, hsa-miR-181b-3p, hsa-miR-7856-5p, hsa-miR-5694, hsa-miR-181c-5p, hsa-miR-4755-3p, hsa-miR-6503-3p, hsa-miR-4296, hsa-miR-4739, hsa-miR-6769b-3p,
hsa-miR-150-5p, hsa-miR-5192, hsa-miR-639, hsa-miR-200b-3p, hsa-miR-425-5p, hsa-miR-519d-3p, hsa-miR-6795-3p, hsa-miR-4265, hsa-miR-8080, hsa-miR-1910-5p, hsa-miR-579-3p, hsa-miR-1288-3p, hsa-miR-6764-5p, hsa-miR-4726-5p, hsa-miR-3689d, hsa-miR-500b-3p, hsa-miR-8078, hsa-miR-4667-3p, hsa-miR-3192-3p, hsa-miR-3923, hsa-miR-378a-5p, hsa-miR-4632-3p, hsa-miR-6824-3p, hsa-miR-4744, hsa-miR-3941,
hsa-miR-155-3p, hsa-miR-3135b, hsa-miR-21-5p, hsa-miR-6746-5p, hsa-miR-5571-3p, hsa-miR-30c-1-3p, hsa-miR-130a-3p, hsa-miR-891a-3p, hsa-miR-5089-5p, hsa-miR-6808-3p, hsa-miR-6793-3p, hsa-miR-3620-5p, hsa-miR-142-5p, hsa-miR-3180-3p, hsa-miR-599, hsa-miR-5580-3p, hsa-miR-7976, hsa-miR-3616-5p, hsa-miR-129-1-3p, hsa-miR-486-5p, hsa-miR-548aq-5p, hsa-miR-4641, hsa-miR-766-5p, hsa-miR-340-5p, hsa-miR-4270,
hsa-miR-4652-3p, hsa-miR-5003-5p, hsa-miR-204-5p, hsa-miR-22-5p, hsa-miR-7114-3p, hsa-miR-4795-3p, hsa-miR-182-5p, hsa-miR-5008-5p, hsa-miR-4463, hsa-miR-4748, hsa-miR-627-3p, hsa-miR-561-3p, hsa-miR-4804-3p, hsa-miR-4452, hsa-miR-4261, hsa-miR-583, hsa-miR-524-5p, hsa-miR-6747-5p, hsa-miR-4779, hsa-miR-3175, hsa-miR-4436a, hsa-miR-4721, hsa-miR-7151-3p, hsa-miR-4692, hsa-miR-548ar-5p,
hsa-miR-5190, hsa-miR-433-3p, hsa-miR-4638-5p, hsa-miR-5698, hsa-miR-138-2-3p, hsa-miR-548j-3p, hsa-miR-6854-5p, hsa-miR-6734-3p, hsa-miR-6761-5p, hsa-miR-548az-5p, hsa-miR-1277-5p, hsa-miR-6500-5p, hsa-miR-7112-5p, hsa-miR-202-3p, hsa-miR-4252, hsa-miR-95-5p, hsa-miR-1267, hsa-miR-6739-3p, hsa-miR-4679, hsa-miR-4799-5p, hsa-miR-18b-3p, hsa-miR-550a-5p, hsa-miR-6797-5p, hsa-miR-148b-3p, hsa-miR-330-5p,
hsa-miR-664b-3p, hsa-miR-3658, hsa-miR-6842-5p, hsa-miR-3173-3p, hsa-miR-2681-5p, hsa-miR-3679-3p, hsa-miR-3183, hsa-miR-7112-3p, hsa-miR-4644, hsa-miR-4656, hsa-miR-548ad-5p, hsa-miR-106a-5p, hsa-miR-4650-5p, hsa-miR-6765-5p, hsa-miR-1244, hsa-miR-6883-3p, hsa-miR-6807-3p, hsa-miR-5010-3p, hsa-miR-505-5p, hsa-miR-1908-3p, hsa-miR-6780b-5p, hsa-miR-7111-5p, hsa-miR-548f-3p, hsa-miR-4718, hsa-miR-4306,
hsa-miR-301a-3p, hsa-miR-6866-5p, hsa-miR-6867-5p, hsa-miR-4648, hsa-miR-3192-5p, hsa-miR-4483, hsa-miR-5089-3p, hsa-miR-516a-5p, hsa-miR-7703, hsa-miR-7154-3p, hsa-miR-4710, hsa-miR-6891-5p, hsa-miR-298, hsa-miR-6514-3p, hsa-miR-8077, hsa-miR-6770-5p, hsa-miR-3194-5p, hsa-let-7g-5p, hsa-miR-5581-5p, hsa-miR-8060, hsa-miR-490-5p, hsa-miR-422a, hsa-miR-409-5p, hsa-miR-4676-5p, hsa-miR-6072,
hsa-miR-4704-5p, hsa-miR-519b-3p, hsa-miR-7110-5p, hsa-miR-5094, hsa-miR-4695-3p, hsa-miR-7156-3p, hsa-miR-4492, hsa-miR-3125, hsa-miR-219a-5p, hsa-miR-92b-5p, hsa-miR-5693, hsa-miR-3202, hsa-miR-4455, hsa-miR-6805-3p, hsa-miR-493-3p, hsa-miR-6833-5p, hsa-miR-1271-3p, hsa-miR-103a-2-5p, hsa-miR-485-5p, hsa-miR-328-5p, hsa-miR-4527, hsa-miR-137-3p, hsa-miR-3668, hsa-miR-144-3p, hsa-miR-212-3p,
hsa-miR-6732-5p, hsa-miR-548az-3p, hsa-miR-362-3p, hsa-miR-503-5p, hsa-miR-33b-5p, hsa-miR-4434, hsa-miR-4757-3p, hsa-miR-2392, hsa-miR-200c-3p, hsa-miR-3944-5p, hsa-miR-4753-5p, hsa-miR-490-3p, hsa-miR-578, hsa-miR-6760-3p, hsa-miR-5589-3p, hsa-miR-7107-3p, hsa-miR-4292, hsa-miR-4294, hsa-miR-367-3p, hsa-miR-4727-5p, hsa-miR-1285-5p, hsa-miR-181b-5p, hsa-miR-506-3p, hsa-miR-548ay-5p, hsa-miR-8068,
hsa-miR-3135a, hsa-miR-1827, hsa-miR-8079, hsa-miR-92a-1-5p, hsa-miR-516b-5p, hsa-miR-3136-3p, hsa-miR-544b, hsa-miR-1184, hsa-miR-3120-5p, hsa-miR-7854-3p, hsa-miR-29c-3p, hsa-miR-522-3p, hsa-miR-3177-5p, hsa-miR-1295b-5p, hsa-miR-2278, hsa-miR-199a-3p, hsa-miR-486-3p, hsa-miR-619-5p, hsa-miR-214-5p, hsa-miR-6507-5p, hsa-miR-6877-3p, hsa-miR-3160-5p, hsa-miR-372-3p, hsa-miR-572, hsa-miR-661,
hsa-miR-6817-3p, hsa-miR-183-5p, hsa-miR-221-3p, hsa-miR-302b-3p, hsa-miR-615-5p, hsa-miR-6506-5p, hsa-miR-4469, hsa-miR-99a-5p, hsa-miR-637, hsa-miR-384, hsa-miR-3130-5p, hsa-miR-200a-3p, hsa-miR-4420, hsa-miR-708-5p, hsa-miR-20b-5p, hsa-miR-4688, hsa-miR-6894-3p, hsa-miR-7852-3p, hsa-miR-1910-3p, hsa-miR-4699-3p, hsa-miR-4472, hsa-miR-27a-5p, hsa-miR-4701-3p, hsa-miR-148a-5p, hsa-miR-3612,
hsa-miR-570-5p, hsa-miR-3149, hsa-miR-4796-3p, hsa-miR-4673, hsa-miR-3972, hsa-miR-940, hsa-miR-34b-3p, hsa-miR-4437, hsa-miR-665, hsa-miR-31-3p, hsa-miR-3121-5p, hsa-miR-4751, hsa-miR-4724-5p, hsa-miR-1199-3p, hsa-miR-3622b-5p, hsa-miR-6807-5p, hsa-miR-3119, hsa-miR-567, hsa-miR-548ag, hsa-miR-4329, hsa-miR-657, hsa-miR-616-5p, hsa-miR-6821-5p, hsa-miR-4763-3p, hsa-miR-6734-5p,
hsa-miR-6865-5p, hsa-miR-3605-5p, hsa-miR-1265, hsa-miR-324-3p, hsa-miR-508-5p, hsa-miR-4301, hsa-miR-3159, hsa-miR-4519, hsa-miR-452-3p, hsa-miR-507, hsa-miR-1976, hsa-miR-181d-5p, hsa-miR-7113-3p, hsa-miR-323a-5p, hsa-miR-5186, hsa-miR-124-5p, hsa-miR-6832-5p, hsa-miR-548bb-5p, hsa-miR-4435, hsa-miR-7156-5p, hsa-miR-26a-1-3p, hsa-let-7b-5p, hsa-miR-301b-5p, hsa-miR-375-3p, hsa-miR-548e-3p,
hsa-miR-199a-5p, hsa-miR-766-3p, hsa-miR-494-3p, hsa-miR-4711-5p, hsa-miR-4495, hsa-miR-186-5p, hsa-miR-615-3p, hsa-miR-4253, hsa-miR-1245a, hsa-miR-4774-3p, hsa-miR-7109-5p, hsa-miR-574-5p, hsa-miR-6785-5p, hsa-miR-520g-3p, hsa-miR-3143, hsa-miR-4268, hsa-miR-6887-3p, hsa-miR-4273, hsa-miR-2054, hsa-miR-4789-5p, hsa-miR-6752-3p, hsa-miR-5002-3p, hsa-miR-6808-5p, hsa-miR-5189-5p, hsa-miR-1262,
hsa-miR-4281, hsa-miR-4653-5p, hsa-miR-5691, hsa-miR-513b-5p, hsa-miR-326, hsa-miR-6802-5p, hsa-miR-3689c, hsa-miR-4654, hsa-miR-3714, hsa-miR-3679-5p, hsa-miR-4480, hsa-miR-6722-3p, hsa-miR-510-5p, hsa-miR-95-3p, hsa-miR-4734, hsa-miR-1207-5p, hsa-miR-3116, hsa-miR-154-3p, hsa-miR-622, hsa-miR-499a-5p, hsa-miR-7111-3p, hsa-miR-646, hsa-miR-17-5p, hsa-miR-6841-5p, hsa-miR-548l,
hsa-miR-410-3p, hsa-miR-4749-5p, hsa-miR-6879-3p, hsa-miR-1233-5p, hsa-miR-3190-3p, hsa-miR-522-5p, hsa-miR-449a, hsa-miR-541-3p, hsa-miR-1185-5p, hsa-miR-1301-5p, hsa-miR-7851-3p, hsa-miR-769-5p, hsa-miR-6830-5p, hsa-miR-6778-5p, hsa-miR-30d-3p, hsa-miR-96-5p, hsa-miR-885-3p, hsa-miR-190a-5p, hsa-miR-623, hsa-miR-7155-3p, hsa-miR-520a-5p, hsa-miR-6810-3p, hsa-miR-3672, hsa-miR-5006-5p, hsa-miR-641,
hsa-miR-192-5p, hsa-miR-8485, hsa-miR-6738-3p, hsa-miR-1293, hsa-miR-6835-3p

microRNA set: ErbB signaling pathway
